porokeratosis
Drosophila melanogaster, Alliance of Genome Resources disease annotations

A heritable disorder of faulty keratinization characterized by the proliferation of abnormal clones of KERATINOCYTES and lesions showing varying atrophic patches surrounded by an elevated, keratotic border. These keratotic lesions can progress to overt cutaneous neoplasm. Several clinical variants are recognized, including porokeratosis of Mibelli, linear porokeratosis, disseminated superficial actinic porokeratosis, palmoplantar porokeratosis, and punctate porokeratosis.

Identifier: DOID:3805
Synonyms: disseminated superficial actinic porokeratosis; linear porokeratosis; palmoplantar porokeratosis; punctate porokeratosis
Parent terms: is a keratosis; is a Genetic Skin Diseases
Evidence codes: IEA electronic annotation

Associated genes (5):
- Fpps (Farnesyl pyrophosphate synthase): implicated via orthology, IEA based on FDPS (Hsa)
- MFS18 (Major Facilitator Superfamily Transporter 18): implicated via orthology, IEA based on SLC17A9 (Hsa)
- Mvd (Mevalonate diphosphate decarboxylase): implicated via orthology, IEA based on MVD (Hsa)
- Mvk (Mevalonate kinase): implicated via orthology, IEA based on MVK (Hsa)
- Pmvk (Phosphomevalonate kinase): implicated via orthology, IEA based on PMVK (Hsa)
